# characteristics

Organism: Homo sapiens
Source: Harmonizome dataset GeneRIF Biological Term Annotations
Set type: biological term
Association: gene-biological term associations from literature-supported statements describing functions of genes
Measurement: association by literature curation

Genes (709):
MSH2, GLRA1, MIR143, ITGAV, CCND3, SLC2A1, CCR2, KDM1A, CDH1, BSCL2, KLRD1, CDKN2A, CRYAB, KRTAP10-1, MAPK1, EZR, USP1, ICOS, HGF, IGF2BP3, RBL2, RPSA, CXCL13, BCHE, PEBP1,
PPP1R26, GJB2, KISS1, BGN, BEST1, SLC9A8, CYB5A, MT-TL1, CEBPA, NME1, MB, CYP17A1, HPSE, IFNGR1, JAG2, TMPRSS2, SELL, EBAG9, LEP, ANKK1, CD69, EDN3, MTRR, KLF5, WFS1,
CCR9, DRD2, SLC2A11, YAP1, PADI4, TUBB, ITGB1, PAQR7, COL4A5, GCK, FPR1, APOH, CPE, CD24, ANXA2, CIDEB, IGLV@, TGFB2, KLF4, MCOLN1, ABCC3, XIAP, GTF2IRD1, TLR3, ROS1,
PROKR2, MPV17, ADIPOQ, ITGA4, IDH2, KAT2B, DYNLL1, MIF, MYH7, GSTT1, COL1A1, GNAS, ABCB11, MYOC, CCKAR, OGG1, HMGB1, SAA1, CLU, ADNP, IL1RN, MDM2, VHL, FCGR3A, RELA,
EDNRA, SLC6A3, MIR141, ACP1, B2M, FOXP1, CTSB, HNF1A, RELL2, CDC42, ALPP, INHBB, ERG, PCA3, ALB, PRRT2, MMP26, SRD5A1, EWSR1, HFE, FGF2, MCM5, PTPN11, MIR133A1, MRC1,
XK, KIT, ARL11, ITGA2, INHA, HAVCR1, HLA-DQA1, INS, TRG, KCNK10, CD34, MECP2, ADRA1D, PAX5, BDNF, NRAS, GAB2, PLAUR, RET, ERBB3, MYBPC3, ERAP1, RLBP1, EIF2S1, DFNY1,
STS, BACE1, NR1D1, TSLP, MAP1LC3A, VEGFA, GNB3, S100A10, GH1, MMP2, FLT1, ARID1A, BSPH1, HM13, MC1R, MEFV, PPARG, CASK, HLA-DQB1, SRD5A2, MICA, LILRB1, BRCA1, DNASE1, KRT19,
IGFBP3, CIDEA, SDC1, MRTFA, BGLAP, HNRNPD, MAPKAPK5, FASN, CD81, HDLC3, FCGR2A, PHEX, MYC, PAK2, TACSTD2, MUC13, MME, SLC18A2, CLIP2, ROBO3, RUVBL1, CD14, ABCB1, CLEC4M, CYP19A1,
AGER, MGMT, SMPD3, MAPK3, PANX1, CDH13, PODXL, MIR146B, CSNK1A1, PKD2, NAT2, ELF4, KLK3, MIR34A, SLCO1B3, ARHGEF12, ZEB2, FOLR1, SNAI1, FGFR3, DAZL, PPARA, NPPB, VDR, LRP6,
LGALS3, PTGS2, RABL6, RB1, AKTIP, P2RX7, KARS1, PDLIM4, IFNL3, FOXM1, CKM, GPER1, ADIPOR2, SLC34A1, IL7R, BCL10, CALCA, LCN2, EGF, HSPA5, DISC1, CTNNB1, SOD1, SMOX, KDR,
DAPK1, CXCL12, OPTN, DICER1, GATA6, CXCL8, NR3C1, PCCA, CCL5, ITGB3, CLDN7, FEZ1, LMNA, KRAS, APOE, PAX3, TP53, RUMY1, GZMB, AGL, CDH2, FGF19, RNASE3, ADIPOR1, NPM1,
SOX4, LYVE1, PLN, PTX3, RELL1, SELE, CSF2RA, MUC1, TRPC6, NCAM1, PPM1D, BSG, OPA3, PAPPA, ALK, CIB1, GTF2I, HTR2C, TERT, FOXO1, MTARC1, TNNI3, PIN1, SCN5A, MIR145,
INHBA, MIR200C, SOCS3, CD274, STAT3, SLC45A2, MRTFB, TRD, CYB561D2, SHH, APP, HSPA1L, PCDH11Y, AIP, RAB18, HBB, RELT, FMR1, PARP1, HERC2, IGF1, APOBEC3C, BMP2, BRAF, KHDRBS1,
GLA, MELTF, MTR, ZEB1, COMT, PER3, TGFB1, NOTCH1, MSI1, FOLH1, CFH, APOA1, PRND, PON1, NOD2, TNF, TIMP2, FOXC2, LEF1, MTARC2, MIR196B, IL15, ESRP1, PRPH2, IDO1,
IL2RA, NUP98, TPO, FGFR4, VWF, ITGA2B, RAB6C, MIR224, AAGAB, SLC28A1, NR1H4, TIMP1, PSENEN, EML4, EPHB6, KCNIP1, TPH1, ECT2, STAT6, TWIST1, NOTCH4, PRNP, PLIN3, RAD51, FBLN5,
MAPK12, TET2, NSD1, TNNT2, GRAMD4, MCAM, S100A8, RUMY2, SLC15A1, MICB, ACE2, PIM1, HLA-A, SLC4A1, HTT, CARD10, ZDHHC17, CD151, MIR21, PAPSS1, AMH, BRCA2, ADIRF, ATP2B4, NODAL,
SOX3, GINS2, MAFA, SNCA, GJB1, GDF2, CGB5, PANX3, APC, SLCO1B1, CFTR, ROCK1, CD3G, FBN1, MST1R, TNFRSF8, TREX1, TUBA1A, SLC26A9, NANOG, CAPN1, GSTA1, WT1, CALCRL, PKM,
CETP, PRKACA, ST14, ST3GAL5, HTR2A, IL6, NAMPT, CD44, COIL, HVCN1, CENPA, EGFR, PDCD1LG2, PLBD2, HSD3B2, ENO2, F2, PTPRO, RIPOR2, TYR, ICAM1, DRD4, PTP4A3, S100A4, CXCL14,
CANT1, TIMP3, SLCO2B1, FAS, DPYD, TNFRSF21, GHRL, PTGES, HABP4, INPPL1, ZBTB16, PDE7B, JAK2, KCNMB1, KLK2, PTTG1, SCGB3A1, CTAG1B, GATA3, ESR1, EPCAM, MUC16, TLR4, CPS1, LRRK2,
DUSP4, TLR9, BMI1, CYP2E1, PSRC1, SOX2, TNFRSF1A, SELENBP1, DLK1, CACNA1H, ETFDH, FGA, TACR1, TTC12, MTHFR, SSTR5, BAX, HOXD13, CTNNA1, LHCGR, OCRL, IL1A, DNMT3B, FH, PDCD1,
CEBPB, NF2, SRR, BRIP1, FPR2, MAF, PLAU, SLC29A2, RPS6KA1, MIR106B, SOD2, IGF1R, TRPM8, GK, CA9, THRA, MCHR2, SLC22A4, AR, MKI67, GCG, PIK3CA, PROM1, SET, MBL2,
SLC6A4, SLC28A2, NRG1, SATB2, FNDC5, HLA-B, LAPTM4B, TTR, PTN, MIR27B, GDF3, E2F1, TRPM7, AFP, NES, MET, KCNH2, FRMD7, TSPO, OCA2, FLT3, BMP4, SLC30A8, MIR182, APOA4,
NOB1, KRT8, CASP3, BMP15, NUP214, TGM2, XBP1, CSE1L, MMP9, INHBC, TCF4, CCR5, SLC28A3, EPHX1, DKC1, PAX6, KCND3, IKBKG, DLG1, ERBB2, TRIB3, ABCG2, FOXP3, SERPINA1, BCL2,
ANK1, THRB, GAD1, GPC3, SYK, IL1R1, ZDHHC13, ASPA, SLC25A31, POU5F1, MTDH, ERVW-1, ATG5, PLK1, ZFP36, ITGA3, HLA-DPB1, WNT3, CNR2, VEGFC, CYP11B2, SLC25A13, SRSF1, ENG, F3,
DAOA, TYMP, ABO, DLAT, PDGFRB, RHOA, PTPN13, PAX7, BCL6, IL1B, VPS33B, CXCL10, ENPP1, FOXE1, CREB1, TCF7L2, ABCC2, PLIN2, COCH, HRAS, NOS3, CD70, TBX21, HIF1A, CD27,
SIRPG, SGCG, RB1CC1, IDH1, MMP17, HMGCR, IGES, EP300, HBEGF, KLF2, AKT1, HBZ, BCL11A, ETV4, PAH, DMPK, PGF, LRP5, CYB5R3, PNN, MAD2L1, TYMS, CIDEC, BIRC5, CAV1,
HOXB13, ATP7B, MLC1, ATM, GNLY, CYP2C19, BCL2L12, CTLA4, RASSF1, IFNG, TP73, CRP, FLI1, IDE, SSTR2, PROKR1, MLH1, DBH, RHOC, PCDH11X, CXCR4, HLA-DRB1, GABRA6, LTA, RUNX1,
ROR1, SLC29A1, ECM1, NFKB1, MIR382, MIR424, SSTR3, CD209, ADRA2B, PGR, CPB2, L1CAM, GPR143, F9, CBL, EIF4EBP1, SORT1, U2AF2, FABP4, IL10, POU4F3, FN1, TPH2, MNX1, MSH6,
S100A9, GPX2, DHFR2, GOLIM4, ADORA1, CYP1B1, TOMM40, MAPT, CITED1
